Etiracetam
Homo sapiens, DSigDB

Evidence: PubChem bioassay activity

Targets (1):
- ESR1 (estrogen receptor 1): Potency 21.1317 uM
